Gene list: PPAR alpha pathway
Species: Homo sapiens
Database: Harmonizome dataset WikiPathways Pathways 2024
Link: https://www.wikipathways.org/pathways/WP2878.html
Set type: pathway
Association: protein-pathway associations from curated pathways
Measurement: association by literature curation

Genes (26):
ACAA1, ACADM, APOA1, APOA2, APOA5, APOC3, CCND1, CDK1, CDK4, CPT1A, CPT2, CYP4A11, CYP7A1, CYP8B1, DBI, EHHADH, FABP1, KLK15, MYC, NR1H3, PLTP, PPARA, RXRA, SCP2, SLC27A1,
UGT1A9
